peptide butyryltransferase activity
Candida dubliniensis CD36, Gene Ontology annotations

Catalysis of the reaction: butyryl-CoA + lysine in peptide = CoA + N-butyryl-lysine-peptide.

Identifier: GO:0140065
Parent terms: is a acyltransferase activity, transferring groups other than amino-acyl groups
Aspect: molecular function
Evidence codes: IEA electronic annotation

Genes annotated directly (1):
- ESA1 (NuA4 histone acetyltransferase complex catalytic subunit): enables, IEA
